RTKN
Homo sapiens, miEAA, NPInter mature

microRNAs (3):
hsa-miR-320b, hsa-miR-326, hsa-miR-330-3p
